Organism: Homo sapiens
Source: Rat Genome Database disease ontology annotations
Evidence codes: IAGP association of genotype and phenotype

Genes annotated directly (29):
- LOC130005107: IAGP from ClinVar PMID:2798417
- HBB (hemoglobin subunit beta): IAGP from ClinVar; IAGP from OMIM; IAGP from ClinVar PMID:10846826; 13 more
- LOC130005142: IAGP from ClinVar PMID:2798417
- LOC130005102: IAGP from ClinVar PMID:2798417
- LOC130005124: IAGP from ClinVar PMID:2798417
- LOC130005155: IAGP from ClinVar PMID:2798417
- LOC130005129: IAGP from ClinVar PMID:2798417
- LOC130005154: IAGP from ClinVar PMID:2798417
- LOC106099062: IAGP from ClinVar PMID:11001883
- LOC130005114: IAGP from ClinVar PMID:2798417
- LOC130005158: IAGP from ClinVar PMID:2798417
- LOC130005096: IAGP from ClinVar PMID:2798417
- LOC130005181: IAGP from ClinVar PMID:2798417
- HBG1 (hemoglobin subunit gamma 1): IAGP from ClinVar; IAGP from OMIM; IAGP from ClinVar PMID:25741868
- LOC130005160: IAGP from ClinVar PMID:2798417
- LOC130005176: IAGP from ClinVar PMID:2798417
- LOC130005080: IAGP from ClinVar PMID:2798417
- HBG2 (hemoglobin subunit gamma 2): IAGP from ClinVar; IAGP from OMIM
- LOC130005140: IAGP from ClinVar PMID:2798417
- LOC130005180: IAGP from ClinVar PMID:2798417
- LOC130005166: IAGP from ClinVar PMID:2798417
- LOC130005119: IAGP from ClinVar PMID:2798417
- LOC130005109: IAGP from ClinVar PMID:2798417
- LOC130005082: IAGP from ClinVar PMID:2798417
- LOC130005126: IAGP from ClinVar PMID:2798417
- LOC130005111: IAGP from ClinVar PMID:2798417
- LOC130005134: IAGP from ClinVar PMID:2798417
- HBD: IAGP from ClinVar; IAGP from ClinVar PMID:16434382
- LOC130005178: IAGP from ClinVar PMID:2798417

Further genes annotated to more specific terms (1):
BCL11A

Disease: delta beta-thalassemia
A beta thalassemia that is characterized by decreased or absent synthesis of both the delta- and beta-globin chains, which leads to a compensatory increase in fetal gamma-chain synthesis. This disorder results in a microcytic anemia that is clinically mild.
Identifier: DOID:0080773
Synonyms: delta/beta thalessemia; DELTA-PLUS-THALASSEMIA
Parent terms: is a autosomal dominant disease; is a beta thalassemia; is a Delta-Thalassemia
Child terms with annotated genes: INTELLECTUAL DEVELOPMENTAL DISORDER WITH PERSISTENCE OF FETAL HEMOGLOBIN (1)
